Organism: Homo sapiens
Source: Rat Genome Database disease ontology annotations
Evidence codes: IAGP association of genotype and phenotype; ISS sequence or structural similarity

Genes annotated directly (1):
- BAG5 (BAG cochaperone 5): IAGP from ClinVar; IAGP from OMIM; IAGP from ClinVar PMID:25741868; 1 more

Disease: dilated cardiomyopathy 2F
A dilated cardiomyopathy that is characterized by refractory ventricular arrhythmias and severe heart failure and that has material basis in homozygous mutation in the BAG5 gene on chromosome 14q32.
Identifier: DOID:0081162
Synonyms: CMD2F
Parent terms: is a autosomal recessive disease; is a dilated cardiomyopathy
